Modulated smc, Heart
Homo sapiens, singleCellBase

Papers: Atheroprotective roles of smooth muscle cell phenotypic modulation and the TCF21 disease gene as revealed by single-cell analysis
Tissue: Heart

Markers, PMID 31359001 (3):
- LUM (lumican)
- FN1 (fibronectin 1)
- CNN1 (calponin 1)
